# Abnormality of the nose

Organism: Homo sapiens
Source: Human Phenotype Ontology gene annotations
Further genes annotated only to more specific terms: 1827

An abnormality of the nose.

Genes with this phenotype in their diseases (20):
- ALG3 (ALG3 alpha-1,3- mannosyltransferase): ALG3-CDG (ORPHA:79321, frequent)
- CTLA4 (cytotoxic T-lymphocyte associated protein 4): Granulomatosis with polyangiitis (ORPHA:900, very frequent)
- DHCR24 (24-dehydrocholesterol reductase): Desmosterolosis (ORPHA:35107, frequent)
- EDN3 (endothelin 3): Waardenburg-Shah syndrome (ORPHA:897, frequent)
- EDNRB (endothelin receptor type B): Waardenburg-Shah syndrome (ORPHA:897, frequent)
- GJA1 (gap junction protein alpha 1): Oculodentodigital dysplasia (ORPHA:2710, very frequent)
- HGD (homogentisate 1,2-dioxygenase): Alkaptonuria (ORPHA:56, frequent)
- HLA-DPA1 (major histocompatibility complex, class II, DP alpha 1): Granulomatosis with polyangiitis (ORPHA:900, very frequent)
- HLA-DPB1 (major histocompatibility complex, class II, DP beta 1): Granulomatosis with polyangiitis (ORPHA:900, very frequent)
- LMBR1 (limb development membrane protein 1): Laurin-Sandrow syndrome (ORPHA:2378, frequent)
- LRP4 (LDL receptor related protein 4): Sclerosteosis (ORPHA:3152, very frequent)
- MITF (melanocyte inducing transcription factor): Waardenburg-Shah syndrome (ORPHA:897, frequent)
- NLRP3 (NLR family pyrin domain containing 3): Muckle-Wells syndrome (ORPHA:575, occasional)
- PRTN3 (proteinase 3): Granulomatosis with polyangiitis (ORPHA:900, very frequent)
- PTPN22 (protein tyrosine phosphatase non-receptor type 22): Granulomatosis with polyangiitis (ORPHA:900, very frequent)
- SHH (sonic hedgehog signaling molecule): holoprosencephaly 3 (OMIM:142945)
- SOST (sclerostin): Sclerosteosis (ORPHA:3152, very frequent)
- SOX10 (SRY-box transcription factor 10): Waardenburg-Shah syndrome (ORPHA:897, frequent)
- SPR (sepiapterin reductase): Dopa-responsive dystonia due to sepiapterin reductase deficiency (ORPHA:70594, frequent)
- STK11 (serine/threonine kinase 11): Peutz-Jeghers syndrome (ORPHA:2869, occasional)

Identifier: HP:0000366
Synonyms: Anomaly of the nose; Nasal abnormality; Nasal anomaly
Parent terms: is a Abnormality of the face
Child terms with annotated genes: Epistaxis (114); Abnormal nasopharynx morphology (209); Nasal congestion (65); Abnormality of the sense of smell (123); Abnormal nasal morphology (1588); Abnormal nasolabial region morphology (22); Rhinitis (121)
